HCC2157
Homo sapiens, Harmonizome dataset COSMIC Cell Line Gene Mutation Profiles

disease: primary ductal carcinoma (Cell Line Ontology, CLO_0003650)

Set type: cell line
Association: gene-cell line associations by mutation of gene in cell line
Measurement: gene mutation by data aggregation

Genes (246):
RXRG, P4HA3, CA1, NME8, APOB, CNPY4, CUBN, REEP2, FBXW11, METTL2B, PCDHB15, FEZF1, NEK6, POLR3E, PRKAA2, ITGB7, PCDH15, ADCY8, TAF6L, CCNE2, RIMBP2, SLC35A2, ST8SIA6, UGT1A9, CACNA1G,
NDST1, PRP4K, NFYA, EXOC6, SEMA6D, OBSCN, P3H2, PRPS1, DISP3, FLG, U2SURP, PIAS3, USP6, SEMA7A, SVEP1, FCRL5, NDUFA3, PLOD1, CCDC87, ZNF529, AHCTF1, OR2W3, PKHD1L1, DOP1A, RPL3,
AMOTL1, ATP1A4, EHBP1, PLCB2, TPM3, SIGLEC5, PRAMEF10, INPP5K, BANF1, ZNF267, DNAAF5, LRBA, CLDN24, MED1, FXR1, FGD6, SCGB3A2, OR5J2, GAPVD1, KRTAP20-1, GLB1L3, SCML1, PER1, COPG1, CST9LP1,
SAP130, IL13, BLTP1, SATL1, DNTT, TMED1, SUV39H2, DNAJB6, PKD1L1, RASEF, MST1, CACNA1F, G3BP2, SPTA1, ARHGAP29, KATNIP, RCAN3, ARG1, CYP4X1, AKNA, DNAI7, RRS1, EIF4G2, FCRL3, COL11A1,
NOS3, NFATC2, SPTLC1, RTTN, KIF14, NRDC, UBN2, SERPINB11, TP53, MAP4K1, MUC5B, GPR32, TTC28, EEF1G, ACSS1, DNA2, PCYOX1, TUT1, MCOLN1, CDH20, SLC17A9, TREM1, RAB41, EPHX1, RNF216,
MGAT5, HERC4, THSD7B, ANKRD36C, NOBOX, RPS3, ATG7, PRDM9, GPAT4, KDM5B, AHRR, ACO2, SORL1, VPS13C, RSPH6A, ZNF25, ASPH, UBE4A, NCSTN, STAT4, XPR1, NCF1, MICAL3, POLR2F, RPS9,
NTN3, GEN1, CUX1, SEC23B, JMJD8, PIK3R4, CST11, MUC4, RNF113A, DGKB, ACTR8, NPR3, ATP8B2, PURG, NRG3, TIAM2, EVI5, LRP2, ZNF641, DYNLT2B, WDR91, WDFY4, HMGXB4, MYO18B, LARP4B,
SZT2, TNRC18, HERC2, GOLIM4, TRIP12, PTPN23, EIF4A2, ZNF432, SULF2, BRCA1, MUC5AC, TPR, ICAM5, DIP2B, NELL2, NOTCH1, DMAC2, PDE2A, FAM181B, RIMS2, ACSM2A, MFSD12, GOLGB1, CCDC18, GUCY2F,
PNPLA8, LIPH, TNXB, ITGAE, CHD8, AHNAK2, FMN2, ACAA1, RARG, XKRX, PDE4D, ST8SIA3, PDLIM7, CNST, PARP1, OR8B12, SREBF2, LRRC47, ZBTB39, PHTF2, SLC41A1, FKBP5, TOP1MT, NBPF6, TMPRSS3,
PHF7, IGF2, ZNF670, KIRREL1, KCNQ3, SMC6, OR5A1, BRAP, MANEA, TUBB4B, NDUFA8, FLNB, MOCOS, KCNA5, ZNF768, PADI3, IFNA16, ZNF830, LMCD1, PCDH19, CPNE4
